MCTS1 (Homo sapiens): relations recorded in curated interaction databases

MCTS1 interacts with AGR2 (BioGRID) [PMID 30575818]; ARHGAP11B (IntAct/BioGRID) [PMID 32203420]; ARHGAP26 (IntAct/BioGRID) [PMID 32203420]; ARHGAP35 (IntAct/BioGRID) [PMID 32203420]; ASB6 (BioGRID) [PMID 22863883]; ASXL2 (BioGRID) [PMID 36180891]; ASXL3 (BioGRID) [PMID 36180891]; ATG16L1 (BioGRID) [PMID 30196744]; ATIC (BioGRID) [PMID 22863883]; AVL9 (BioGRID) [PMID 35831314]; BAP1 (BioGRID) [PMID 35446349]; BBS1 (BioGRID) [PMID 33961781]; C2orf73 (BioGRID) [PMID 33961781]; CCR1 (BioGRID) [PMID 33961781]; CENPM (BioGRID) [PMID 33961781]; CEP135 (IntAct/BioGRID) [PMID 26638075]; CFTR (IntAct) [PMID 36012204]; CORO1C (BioGRID) [PMID 26344197]; CYP1A1 (IntAct/BioGRID) [PMID 26186194, 28514442, 33961781]; DDX3X (BioGRID) [PMID 35831314]; DENR (IntAct/BioGRID/HPRD) [PMID 16169070, 21516116, 22939629, 26344197, 28514442, 32296183 and 1 more]; DHX15 (BioGRID) [PMID 22863883]; EIF2D (BioGRID) [PMID 35831314]; FAM90A1 (IntAct) [PMID 35016035]; FGB (IntAct/BioGRID) [PMID 28514442, 33961781].
MCTS1 interacts with FOXA1 (BioGRID) [PMID 27926873]; FSD1 (IntAct/BioGRID) [PMID 26186194, 28514442]; GPX7 (IntAct/BioGRID) [PMID 28514442, 33961781]; GSX1 (BioGRID) [PMID 33961781]; GTF2E2 (IntAct/BioGRID) [PMID 28514442, 33961781]; HDGF (BioGRID) [PMID 22863883]; HLA-B (IntAct) [PMID 17353931]; HMGB3 (BioGRID) [PMID 22863883]; HOXC5 (BioGRID) [PMID 33961781]; HSCB (IntAct/BioGRID) [PMID 28380382]; HTRA4 (IntAct/BioGRID) [PMID 31470122]; IPO5 (BioGRID) [PMID 22863883]; IPO9 (BioGRID) [PMID 22863883]; ISOC1 (BioGRID) [PMID 22863883]; JAZF1 (IntAct) [PMID 35016035]; JUN (IntAct) [PMID 25609649]; KAT6A (BioGRID) [PMID 36180891]; LARP4 (BioGRID) [PMID 35831314]; LARP7 (BioGRID) [PMID 29845934]; LGALS9 (BioGRID) [PMID 31995728]; LRRFIP1 (IntAct/BioGRID) [PMID 28514442, 33961781]; MAPT (IntAct) [PMID 35063084]; METTL14 (BioGRID) [PMID 36597993]; METTL26 (BioGRID) [PMID 33961781]; MILR1 (BioGRID) [PMID 33961781].
MCTS1 interacts with MTPN (BioGRID) [PMID 33961781]; MYO1E (BioGRID) [PMID 22863883]; NAE1 (BioGRID) [PMID 22863883]; NAP1L2 (BioGRID) [PMID 33961781]; NCDN (BioGRID) [PMID 35831314]; NFKBIA (IntAct/BioGRID) [PMID 28514442]; NIPA2 (BioGRID) [PMID 33961781]; NTNG1 (BioGRID) [PMID 33961781]; NUP35 (BioGRID) [PMID 32344865]; OGFOD1 (BioGRID) [PMID 22863883]; OTUD6B (BioGRID) [PMID 26344197]; PA2G4 (BioGRID) [PMID 35831314]; PAGE1 (BioGRID) [PMID 33961781]; PAK4 (IntAct) [PMID 29100370]; PCBP3 (BioGRID) [PMID 33961781]; PDCD6IP (BioGRID) [PMID 22863883]; PLPBP (BioGRID) [PMID 22863883]; PRKN (BioGRID) [PMID 35256949]; PTMA (BioGRID) [PMID 22863883]; RECQL4 (BioGRID) [PMID 29229926]; RLN2 (BioGRID) [PMID 33961781]; RPL35A (BioGRID) [PMID 33961781]; RPS10 (BioGRID) [PMID 35831314]; RPS12 (BioGRID) [PMID 35831314]; RPS14 (BioGRID) [PMID 35831314].
MCTS1 interacts with RPS19 (BioGRID) [PMID 35831314]; RPS2 (BioGRID) [PMID 35831314]; RPS20 (BioGRID) [PMID 35831314]; RPS21 (BioGRID) [PMID 35831314]; RPS23 (BioGRID) [PMID 35831314]; RPS25 (BioGRID) [PMID 35831314]; RPS27 (BioGRID) [PMID 35831314]; RPS28 (BioGRID) [PMID 35831314]; RPS3 (BioGRID) [PMID 35831314]; RPS3A (BioGRID) [PMID 35831314]; RPS7 (BioGRID) [PMID 35831314]; RPSA (BioGRID) [PMID 35831314]; SLC35B2 (IntAct) [PMID 17353931]; SMAD4 (BioGRID) [PMID 33961781]; SNCA (BioGRID) [PMID 36634849]; SNRNP27 (IntAct/BioGRID) [PMID 28514442]; SPICE1 (IntAct/BioGRID) [PMID 26638075]; SS18L2 (IntAct) [PMID 35016035]; STK26 (BioGRID) [PMID 22863883]; SUPV3L1 (BioGRID) [PMID 33961781]; SUZ12 (IntAct) [PMID 35016035]; SYT1 (BioGRID) [PMID 33961781]; SYT6 (BioGRID) [PMID 33961781]; TNFRSF1B (BioGRID) [PMID 33961781]; TRIM67 (BioGRID) [PMID 36215168].
MCTS1 interacts with TUBB4B (BioGRID) [PMID 22863883]; TWF1 (BioGRID) [PMID 22863883]; TWF2 (BioGRID) [PMID 22863883]; UBA1 (BioGRID) [PMID 22863883]; UBAC1 (IntAct) [PMID 17353931]; UBE2M (BioGRID) [PMID 28581483]; UBE2O (BioGRID) [PMID 36273042]; UBXN1 (BioGRID) [PMID 22863883]; USP47 (IntAct/BioGRID) [PMID 28514442, 33961781]; USP5 (BioGRID) [PMID 22863883]; VAMP3 (BioGRID) [PMID 33961781]; VHL (IntAct) [PMID 17353931]; WASHC3 (BioGRID) [PMID 33961781]; XPO1 (BioGRID) [PMID 26673895]; YWHAE (BioGRID) [PMID 22863883]; ZBTB2 (BioGRID) [PMID 33961781]; ZMAT2 (BioGRID) [PMID 33961781]; ZRANB1 (BioGRID) [PMID 35944360].